Organism: Homo sapiens
Source: miEAA, NPInter mature

microRNAs (11):
hsa-miR-146a-3p, hsa-miR-146b-5p, hsa-miR-214-5p, hsa-miR-224-5p, hsa-miR-326, hsa-miR-330-3p, hsa-miR-370-3p, hsa-miR-450a-1-3p, hsa-miR-665, hsa-miR-7-2-3p, hsa-miR-7153-5p

microRNA set: MMP24-AS1
